# mmu-miR-450a-2-3p

Organism: Mus musculus
Source: DIANA-TarBase v9

Targets supported by HITS-CLIP (2):
Pbx2, Rad54l2
